Organism: Mus musculus (genes given as human orthologs)
Source: Harmonizome dataset MPO Gene-Phenotype Associations
Set type: phenotype
Association: gene-phenotype associations from phenotyping studies of knockout mice
Measurement: association by various assays depending on phenotype

Genes (83):
ADAMTS4, AKT3, AMPH, AP3M2, ARX, AVPR1B, BHLHE40, BSN, CACNA2D2, CDK5R1, CHRNA4, CIT, CLN3, CNR1, CNTN2, DRD2, EFHC1, FAIM2, FGF14, FGF7, FZD9, GABRA1, GABRG2, GAL, GDI1,
GFAP, GLRA1, GLRA3, GRIK2, GRIK5, GRM5, GRM7, HCN2, HCRTR1, HTR1A, HTR2C, HTR4, HTR7, IMPA1, KCNA1, KCNA2, KCNC2, KCNH3, KCNJ6, KCNK2, KCNQ2, KLK8, LGI1, LHX6, MC2R,
MECP2, MT3, NEUROD2, NOS2, NPY, NPY2R, NR4A3, NRP2, OPRD1, PCMT1, PDE8A, PDYN, PLAUR, PLCB1, PLCL1, PRICKLE2, PTGS2, PTPRO, RYR2, SCN1A, SCN2B, SERPINE2, SLC10A4, SLC12A5, SLC12A6,
SLC18A3, SLC1A2, SLC1A3, SLC4A3, SLC9A6, STAM, SYNGAP1, SZT2

Set: increased susceptibility to pharmacologically induced seizures
inability to withstand doses of pharmacological drugs that induce seizure activity in normal animals; exhibit a lower threshold to induce seizure activity (Mammalian Phenotype Ontology, MP_0002906)
Link: http://www.informatics.jax.org/searches/Phat.cgi?id=MP:0002906
